E2F6 (E2F transcription factor 6)
Homo sapiens, ChEA3 tissue library, prostate

Content: genes co-expressed with the factor in samples of this tissue

Co-expressed genes (300):
RIOK1, RNASEH1, ECE2, EXOSC9, MBD4, ENOX2, HDDC2, ZNF2, NUCLEOLIN, STK16, ALKBH4, MRGBP, NDUFS6, IMP4, CCDC174, NENF, USP27X, RPF2, RPL5, TIMM22, GEMIN7, COPS6, CWC22, FDX2, C1orf35,
PDILT, RP11-561B11.2, TENT4B, CCDC59, PECR, UCK2, MPV17L2, BAZ1A, GINS2, DALRD3, NTMT1, SIX3, TMEM223, ORMDL2, NR1I3, SLC67A2, PAICSP1, NR2C2AP, KHK, ZNRD2, SUPT4H1, RP11-345J4.5, GCC1, ING2, SNRNP48,
CENPK, MED31, CTU1, MEA1, DBIL5P, GBP1P1, QRSL1, ALG6, POC1A, PPP1R14D, AC007192.4, RAB13, COIL, TIMM8B, SRP72, DGCR6, SMC3, NPB, RP11-23E10.4, LSMEM2, RP11-48B14.1, P2RY11, IL24, POLR3K, SHC1P2,
POLR3GL, CRK, CTD-2090I13.3, CHCHD5, STAG3L4, RP11-983G14.3, PTGDR2, RSPH9, TIMM50, SFMBT1, PSMD10P2, MXD3, RPL23AP57, MYL10, LYAR, PRPF40A, LSG1, MGC2752, MNS1, HMGB1P1, RPP38, SLC49A3, EFCAB10, YWHAEP1, RPS8P10,
DDX46, HADHA, RP11-542C16.2, RPS26, WNT3, ABCF1, TIMM29, RPL5P9, GRK4, RP11-734E19.1, RP11-130L8.3, SUN3, NPM1P4, DEGS2, HMGB1P5, CCDC34, SGO1, RP11-315D16.2, SH2D7, RP11-36C20.1, CTC-484M2.1, DHRS7B, NSUN5, GS1-309P15.4, MESD,
SYT5, RPL12P12, TMEM239, SRPK2P1, DNASE2, TTC39C, TEKT3, C17orf67, RP11-290O12.1, DSN1, GTPBP8, RPL12P13, SURF2, CCDC74BP1, NDUFAF2, CABP7, GCNA, BRICD5, RP11-10G12.2, CTD-2192J16.22, DND1, FOXH1, RPA3, RP11-113I24.1, CIB2,
RPL35A, AC004953.1, FIBP, DPP6, ST13P2, RP11-692M12.5, PPP1R27, RNASEK-C17orf49, CWC27, ARHGEF39, SPDYE7P, RMND5B, RPL31, SLC17A8, FIP1L1, LL0XNC01-131B10.2, MMP24, PHKG1, RP11-93O17.2, CFAP210, FUZ, RP4-785G19.2, RP11-29H23.5, MIEN1, MTND4P30,
IWS1, AD000671.6, ANKRD19P, FRG1CP, LIAS, METRN, MALSU1, FRG1FP, ZNF414, ARL14EP, EIF5B, HSP90AA2P, CEBPZ, TBCAP3, RP1-296G17.3, YBX1P1, RPL21P122, MRPS11, RPL13AP6, CCDC107, TIMM13, FAM86EP, RP11-480O10.2, FAM133DP, NMT1,
NAA15, ANAPC7, RWDD2B, BNIP3P1, RPL12P27, PTRH1, RPL23AP38, ZNF830, THAP7, SMDT1, DGAT1, RPSAP75, RP11-90O23.1, GASK1A, ZNF257, C12orf43, ATP6V1E2, JMJD8, PIGX, SLA2, PIGM, HS3ST1, ESS2, TREX2, CIMIP2A,
RITA1, COA8, SLC39A4, PSMD7, ST13P15, RAD1, WDR83, RPL5P12, DRG1, GTF2F2, EIF5AL1, TMA16, HMGN2P3, SMARCAL1, MRPS7, FOXP3, CD72, RPL13AP3, GP1BB, LIPT2, PPM1N, RP11-356M20.2, EME1, DLEC1, THOC2,
TRMT61A, ZNF689, RRP1, BRD7P2, PGP, RPL12P42, NOL7, SDAD1, EMILIN3, SRD5A3, MPHOSPH10, RNPEPL1, AC008686.1, GAGE1, AIPL1, GABBR2, RPGRIP1, B3GNT4, CDADC1, PNO1, ARPC5L, SHCBP1L, CAMK2A, MYLK4, GPHRA,
NEMP2, BRAP, POLR2L, SLC25A48, SLC13A1, OR7E14P, KRTAP5-4, ZNF600, HTRA2, EIF5A2, SLC25A17, ERMN, CTC-260F20.3, DTNBP1, TYW2, B3GAT2, TRMT2A, EOMES, RP5-928E24.4, RP11-354K4.1, NUDC, RPL5P24, NAP1L6P, OAZ1, FRG1EP
